# myeloid neoplasm

Organism: Xenopus laevis
Source: Alliance of Genome Resources disease annotations
Evidence codes: IEA electronic annotation

A bone marrow cancer that is formed of any one of the bone marrow cells belonging to the granulocytic (neutrophil, eosinophil, basophil), monocytic/macrophage, erythroid, megakaryocytic and mast cell lineages.

Associated genes (17):
- gfi1b.L (growth factor independent 1B transcription repressor L homeolog): marker via orthology, IEA based on GFI1B (Hsa)
- mthfr.S (methylenetetrahydrofolate reductase (NAD(P)H) S homeolog): implicated via orthology, IEA based on MTHFR (Hsa)
- jak2.S (Janus kinase 2 (a protein tyrosine kinase) S homeolog): implicated via orthology, IEA based on JAK2 (Hsa)
- gpx1.S (glutathione peroxidase 1 S homeolog): implicated via orthology, IEA based on GPX1 (Hsa)
- fgfr1.S (fibroblast growth factor receptor 1 S homeolog): implicated via orthology, IEA based on FGFR1 (Hsa)
- etv6.L (ETS variant transcription factor 6 L homeolog): implicated via orthology, IEA based on ETV6 (Hsa)
- mthfr.L (methylenetetrahydrofolate reductase (NAD(P)H) L homeolog): implicated via orthology, IEA based on MTHFR (Hsa)
- cbl.L (Cbl proto-oncogene, E3 ubiquitin protein ligase L homeolog): implicated via orthology, IEA based on CBL (Hsa)
- f3.S (coagulation factor III (thromboplastin, tissue factor) S homeolog): marker via orthology, IEA based on F3 (Hsa)
- fgfr1.L (fibroblast growth factor receptor 1 L homeolog): implicated via orthology, IEA based on FGFR1 (Hsa)
- cbl.S (Cbl proto-oncogene, E3 ubiquitin protein ligase S homeolog): implicated via orthology, IEA based on CBL (Hsa)
- jak2.L (Janus kinase 2 (a protein tyrosine kinase) L homeolog): implicated via orthology, IEA based on JAK2 (Hsa)
- gpx1.L (glutathione peroxidase 1 L homeolog): implicated via orthology, IEA based on GPX1 (Hsa)
- cd36.S (CD36 molecule (CD36 blood group) S homeolog): marker via orthology, IEA based on CD36 (Hsa)
- cd36.L (CD36 molecule (CD36 blood group) L homeolog): marker via orthology, IEA based on CD36 (Hsa)
- etv6.S (ETS variant transcription factor 6 S homeolog): implicated via orthology, IEA based on ETV6 (Hsa)
- f3.L (coagulation factor III (thromboplastin, tissue factor) L homeolog): marker via orthology, IEA based on F3 (Hsa)

Further genes annotated to more specific terms (187):
lig4.L, met.S, abcg2.L, pecam1.S, cyp2d6.S, dnmt3a.L, il4r.L, rbp1.S, mtrr.L, sod2.S, cyp1a1.L, crkl.L, ranbp2.L, ddx41.L, ccn1.L, gstt1.L, cdkn2b.S, xrcc1.L, gata1.S, bcl2l10.L, cbx7.L, tnf.L, met.L, pecam1.L, flt3.S,
il10.L, ranbp2.S, vegfa.S, cbx7.S, krasl.L, ephx1.L, bcr.S, nf1.S, csf3r.L, gsr.L, il10.S, epor.L, flt3.L, nox1.L, nfkbia.S, xrcc1.S, fgfr3.L, nf1.L, fgg.S, smad4.L, nras.L, setbp1.S, alb.S, gpx3.S, cd86.S,
gab2.L, ccnd2.L, ezh2.S, ccnd2.S, vegfa.L, tyms.L, irf4.S, cd40.S, eng.L, arhgap26.L, dnmt1.L, hk1.L, fas.S, dsg2.L, dnmt1.S, xrcc5.L, thpo.S, vcam1.S, gpx3.L, ace.L, mtr.L, gstm1.S, tet2.S, cpb2.S, sh2b3.S,
crkl.S, cdkn2b.L, xdh.S, ctla4.L, ccnd1.L, tp53.L, irf4.L, gstp1.L, kmt2a.S, xdh.L, nono.L, myc.L, vcam1.L, irf8.S, fgg.L, abl1.S, cd40.L, robo1.S, tnf.S, nqo1.L, ccn1.S, akt1.S, rbp1.L, xrcc4.L, smad10.L,
nfkbia.L, jak3.L, usp15.L, usp15.S, dsg2.S, abcc2.L, agt.S, irf8.L, gfi1.S, ctla4.S, akap12.S, gab2.S, ephx1.S, faslg.L, hmox1.S, pdgfrb.S, smad10.S, asxl1.S, gata1.L, b2m.S, e2f1.S, sparc.S, faslg.S, ccnd1.S, thpo.L,
srsf1.S, il4r.S, robo1.L, agt.L, xrcc3.L, tcn2.S, ezh2.L, arhgap26.S, mdm2.S, apoe.L, ercc1.L, tert.L, fto.L, akt1.L, tcn2.L, myc.S, eng.S, dnmt3a.S, gfi1.L, casp6.L, cd40lg.S, kmt2a.L, calr.S, abcg2.S, notch2.S,
asxl1.L, srsf1.L, cd40lg.L, cyp1a1.S, tgfb1.L, akap12.L, igf2r.L, tp53.S, tet2.L, smad4.S, vwf.L, fgfr3.S, krasl.S, abl1.L, sod2.L, b2m.L, hmox1.L, cpb2.L, tgfb1.S, sh2b3.L, ercc2.L, xpo5.S, notch2.L, setbp1.L, hk1.S,
il1b.L, e2f1.L, apoe.S, cd86.L, alb.L, il1b.S, sparc.L, calr.L, cyp3a5.L, bcr.L, bcl2l10.S, mdm2.L

Identifier: DOID:0070004
Synonyms: myeloid malignancy; myeloid tumor; myeloproliferative disorder; myeloproliferative disorders
Parent terms: is a bone marrow cancer
Child terms with annotated genes: chronic neutrophilic leukemia (1); erythroleukemia (1); myeloproliferative neoplasm (27); thrombocytosis (19); myelofibrosis (24); myelodysplastic/myeloproliferative neoplasm (20); chronic myeloid leukemia (74); Leukemoid Reaction (2); multiple myeloma (110)
